# Treacher Collins syndrome 2

Organism: Homo sapiens
Source: Alliance of Genome Resources disease annotations
Evidence codes: IAGP association of genotype and phenotype; IEA electronic annotation

A Treacher Collins syndrome that has material basis in heterozygous mutation in the POLR1D gene on chromosome 13q12.

Associated genes (2):
- POLR1C (RNA polymerase I and III subunit C): implicated via orthology, IEA based on RPC40 (Sce)
- POLR1D (RNA polymerase I and III subunit D): implicated via orthology, IEA based on Polr1D (Dme), RPC19 (Sce) | implicated, IAGP

Identifier: DOID:0080790
Synonyms: POLR1D-RELATED CONDITION; TCS2
Parent terms: is a autosomal recessive disease; is a Treacher Collins syndrome
